Organism: Homo sapiens
Source: Enrichr library Azimuth 2023
Set type: marker genes of a cell type
Resource: https://azimuth.hubmapconsortium.org/

Genes (9):
- TAFA2 (TAFA chemokine like family member 2)
- POU6F2 (POU class 6 homeobox 2)
- KCNAB1 (potassium voltage-gated channel subfamily A regulatory beta subunit 1)
- RELN (reelin)
- RP11-689K5.3
- PDE11A (phosphodiesterase 11A)
- CHAT (choline O-acetyltransferase)
- MEGF10 (multiple EGF like domains 10)
- PTPRR (protein tyrosine phosphatase receptor type R)

Set: Fetal Development-L2-Eye-PDE11A FAM19A2 Positive Cells
